Organism: Danio rerio
Source: Gene Ontology annotations
Aspect: biological process
Evidence codes: IMP mutant phenotype; ISS sequence or structural similarity

Genes annotated directly (4):
- rspo3 (R-spondin 3): involved in, ISS
- lbx2 (ladybird homeobox 2): involved in, IMP PMID:22406073
- wnt5b (wingless-type MMTV integration site family, member 5b): involved in, IMP PMID:22406073
- tpbg1b (trophoblast glycoprotein 1b): acts upstream of or within, IMP PMID:22100263

Further genes annotated to more specific terms (3):
dvl3a, nphp4, vangl2

GO term: positive regulation of non-canonical Wnt signaling pathway
Any process that activates or increases the frequency, rate or extent of non-canonical Wnt-activated signaling pathway.
Identifier: GO:2000052
Synonyms: positive regulation of beta-catenin-independent Wnt receptor signaling pathway; positive regulation of non-canonical Wnt receptor signaling pathway; positive regulation of non-canonical Wnt receptor signalling pathway; positive regulation of non-canonical Wnt-activated signaling pathway
Parent terms: is a positive regulation of Wnt signaling pathway; is a regulation of non-canonical Wnt signaling pathway
Regulates: positively regulates non-canonical Wnt signaling pathway
Child terms with annotated genes: positive regulation of Wnt signaling pathway, calcium modulating pathway (1); positive regulation of Wnt signaling pathway, planar cell polarity pathway (2)
